Organism: Bos taurus
Source: Gene Ontology annotations
Aspect: biological process
Evidence codes: IEA electronic annotation

Genes annotated directly (1):
- LDHD: involved in, IEA

GO term: lactate catabolic process
The chemical reactions and pathways resulting in the breakdown of lactate.
Identifier: GO:1903457
Synonyms: lactate breakdown; lactate catabolism; lactate degradation
Parent terms: is a lactate metabolic process; is a monocarboxylic acid catabolic process
